Relations of Homo sapiens TRIM49C in curated interaction databases, through Pathway Commons

TRIM49C interacts with CKS1B (IntAct/BioGRID) [PMID 32296183]; LIMS3 (BioGRID) [PMID 32296183]; LIMS4 (IntAct/BioGRID) [PMID 32296183]; MINDY3 (IntAct/BioGRID) [PMID 32296183].